Organism: Canis lupus familiaris
Source: Gene Ontology annotations
Aspect: biological process
Evidence codes: IEA electronic annotation

Genes annotated directly: involved in, IEA (9):
SMPDL3A, TREX1, PELI2, PARP1, SPSB3, AARS2, PRMT5, BANF1, LYPLAL1

GO term: negative regulation of cGAS/STING signaling pathway
Any process that stops, prevents or reduces the frequency, rate or extent of cGAS/STING signaling pathway.
Identifier: GO:0160049
Parent terms: is a negative regulation of cytoplasmic pattern recognition receptor signaling pathway
Regulates: negatively regulates cGAS/STING signaling pathway
